combined oxidative phosphorylation defect type 7
Homo sapiens, GenCC gene-disease validity submissions

Identifier: MONDO:0013306

Genes (1):
- MTRFR (mitochondrial translation release factor in rescue): moderate (autosomal recessive, Ambry Genetics); strong (autosomal recessive, Labcorp Genetics (formerly Invitae)) PMID:20598281; definitive (autosomal recessive, G2P) PMID:20598281 PMID:23188110; supportive (autosomal recessive, Orphanet) PMID:20598281
